Organism: Mus musculus
Source: miEAA, GO Annotations indirect mature

microRNAs (6):
- mmu-miR-1195
- mmu-miR-5135
- mmu-miR-3089-5p
- mmu-miR-216b-5p
- mmu-miR-1199-5p
- mmu-miR-1896

microRNA set: extracellularly ATP-gated monoatomic cation channel activity (GO:0004931)
